# PRKD1 (protein kinase D1)

Organism: Homo sapiens
Source: KEA3, Cheng.KSIN library
Content: kinase-substrate interactions compiled by Cheng and colleagues

Substrates (31):
- MBP (myelin basic protein)
- HDAC7 (histone deacetylase 7)
- CACNA1C (calcium voltage-gated channel subunit alpha1 C)
- HDAC5 (histone deacetylase 5)
- CTNNB1 (catenin beta 1)
- CREB1 (cAMP responsive element binding protein 1)
- TFAP2A (transcription factor AP-2 alpha)
- RABEP1 (rabaptin, RAB GTPase binding effector protein 1)
- RIN1 (Ras and Rab interactor 1)
- SNAI1 (snail family transcriptional repressor 1)
- CFL1 (cofilin 1)
- PPP1R14A (protein phosphatase 1 regulatory inhibitor subunit 14A)
- PIP4K2A (phosphatidylinositol-5-phosphate 4-kinase type 2 alpha)
- MAP4K1 (mitogen-activated protein kinase kinase kinase kinase 1)
- BAD (BCL2 associated agonist of cell death)
- JUN (Jun proto-oncogene, AP-1 transcription factor subunit)
- AKT1 (AKT serine/threonine kinase 1)
- MYBPC3 (myosin binding protein C3)
- MARK2 (microtubule affinity regulating kinase 2)
- HSPB1 (heat shock protein family B (small) member 1)
- OSBP (oxysterol binding protein)
- PI4KB (phosphatidylinositol 4-kinase beta)
- PTRH2 (peptidyl-tRNA hydrolase 2)
- TLR4 (toll like receptor 4)
- ARFIP1 (ARF interacting protein 1)
- CERT1 (ceramide transporter 1)
- TLR5 (toll like receptor 5)
- SSH1 (slingshot protein phosphatase 1)
- DLC1 (DLC1 Rho GTPase activating protein)
- SPHK2 (sphingosine kinase 2)
- CTTN (cortactin)
